Disease: arthropathy
Species: Homo sapiens
Database: Alliance of Genome Resources disease annotations
Description: A bone disease that is located in the joint.
Identifier: DOID:381
Synonyms: arthropathies; arthroses; Arthrosis; Infectious arthropathy; Joint Disease; joint diseases
Parent terms: is a bone disease; is a bone inflammation disease
Child terms with annotated genes: proximal symphalangism (2); Weill-Marchesani syndrome 2 (1); arthrogryposis multiplex congenita (59); progressive pseudorheumatoid arthropathy of childhood (1); hereditary arterial and articular multiple calcification syndrome (11); Frank-Ter Haar syndrome (1); spondyloarthropathy (43); primary hypertrophic osteoarthropathy (2); neurogenic arthropathy (1); ankylosis (32); synovitis (3); hemarthrosis (1); arthritis (455); Joint Instability (16); Crystal Arthropathies (16); Contracture (29); nail-patella syndrome (2)
Further genes annotated only to more specific terms: 550
Evidence codes: IAGP association of genotype and phenotype; IEA electronic annotation; IEP expression pattern

Associated genes (13):
- ADAMTS5 (ADAM metallopeptidase with thrombospondin type 1 motif 5): marker, IEP PMID:18830934
- BDNF (brain derived neurotrophic factor): implicated via orthology, IEA based on Bdnf (Rno)
- BECN1 (beclin 1): marker via orthology, IEA based on Becn1 (Rno)
- CCN6 (cellular communication network factor 6): implicated, IAGP PMID:10471507
- GRK5 (G protein-coupled receptor kinase 5): implicated, IAGP PMID:22074755
- GSTM1 (glutathione S-transferase mu 1): implicated, IAGP PMID:21615938
- HIF1A (hypoxia inducible factor 1 subunit alpha): marker via orthology, IEA based on Hif1a (Rno)
- MAP1LC3A (microtubule associated protein 1 light chain 3 alpha): marker via orthology, IEA based on Map1lc3a (Rno)
- MAP4K3 (mitogen-activated protein kinase kinase kinase kinase 3): marker via orthology, IEA based on Map4k3 (Rno)
- MTOR (mechanistic target of rapamycin kinase): implicated via orthology, IEA based on Mtor (Rno)
- MTRR (5-methyltetrahydrofolate-homocysteine methyltransferase reductase): implicated, IAGP PMID:21615938
- TBX4 (T-box transcription factor 4): implicated, IAGP PMID:15106123
- TNF (tumor necrosis factor): marker, IEP PMID:10800908
